Organism: Homo sapiens
Source: Harmonizome dataset Reactome Pathways 2024
Set type: pathway
Association: protein-pathway associations from curated pathways
Measurement: association by literature curation

Genes (51):
ABAT, ALDH5A1, APBA1, ARL6IP5, CASK, CHAT, CPLX1, DNAJC5, GAD1, GAD2, GLS, GLS2, HSPA8, LIN7A, LIN7B, LIN7C, MAOA, NAAA, PPFIA1, PPFIA2, PPFIA3, PPFIA4, RAB3A, RIMS1, SLC17A7,
SLC18A2, SLC18A3, SLC1A1, SLC1A2, SLC1A3, SLC1A6, SLC1A7, SLC22A1, SLC22A2, SLC32A1, SLC38A2, SLC5A7, SLC6A1, SLC6A11, SLC6A12, SLC6A13, SNAP25, STX1A, STXBP1, SYN1, SYN2, SYN3, SYT1, TSPOAP1, UNC13B,
VAMP2

Gene set: Neurotransmitter release cycle
Link: https://reactome.org/PathwayBrowser/#/R-HSA-112310
